Cell type: CD4 T cells, Blood
Species: Mus musculus
Database: singleCellBase
Papers: Murine HSCs contribute actively to native hematopoiesis but with reduced differentiation capacity upon aging | Immune checkpoint modulation enhances HIV-1 antibody induction
Tissue: Blood

Markers, PMID 30561324 (1):
Cd4

Markers, PMID 32075963 (1):
Cd4
